Organism: Mus musculus (genes given as human orthologs)
Source: Harmonizome dataset MPO Gene-Phenotype Associations
Set type: phenotype
Association: gene-phenotype associations from phenotyping studies of knockout mice
Measurement: association by various assays depending on phenotype

Genes (268):
DAB1, SYN1, ZNF423, TUBA1A, BBIP1, MECP2, AVP, GCLM, CAV1, ESR1, CKB, SYNGAP1, THRA, STAM, DUSP3, AP3M2, GABRA5, NAGLU, ZDHHC17, CLN3, DCX, BBS2, PSEN1, LMNB2, HSD11B1,
MYCBP2, RGS2, PLXNA3, MT3, CLOCK, CHD7, MDK, HAP1, NFIX, CERS6, NCOA6, ID4, CXCR4, NDEL1, VANGL2, DLG4, ATP1A3, ABCB1, NR5A1, CSPG4, SOX3, CD81, GLI3, ST8SIA2, MAP1B,
NDN, SOD2, BBS4, NR2E1, DPYSL4, CDK5R1, JAM3, FKRP, KLK8, EFNA3, CTNNB1, CIT, TPH2, VAC14, NTRK2, COL4A1, NPAS3, HTT, BID, KALRN, RPS7, CHL1, KLF7, STAMBP, AKT3,
AGT, PPARGC1A, FOXG1, ISLR2, EBF2, CYCS, RAX, EIF4EBP2, RELN, USP14, ZBTB18, CERS2, PLXNA4, EFHC1, ARNT2, GDI1, NR2F1, LHX6, HSF2, CTNNA2, PRKN, PLXNA2, MANBA, LRP8, FSHR,
CDKN1B, PPP3CA, PPP1R9B, SLC12A6, NRP1, LIMK1, MKKS, SLC30A3, KISS1R, KCNQ3, STON2, SH2D3C, ZBTB20, UCP2, ZIC2, L1CAM, APAF1, WASF1, MBOAT7, OTP, TRIB2, VAX1, CTNND1, POMK, TLR3,
C1QA, CACNG8, LRRTM1, NFIB, MAP2, PURA, CACNG2, ITSN1, BRD7, NR4A3, FOXB1, SNAP25, SOX1, FZD9, HDAC2, ZIC3, PSAP, SLC1A2, MAPK8IP3, SOX11, NFIA, MAN2C1, EPG5, TMEM67, PLCB1,
CPAP, DYRK1A, UBE3B, SIM1, OLIG3, HPCA, POU1F1, AGTR2, YWHAE, ATP7A, OPN4, ATP1A2, NPC1, POU3F3, GM2A, AGTR1, EHMT1, LEF1, FABP7, ARL4D, PRKAB1, INPP4A, LRRTM4, SLC2A8, LDLR,
GABBR2, SHANK1, FMR1, CST3, CLCN7, CHN2, PRNP, BBS1, GIT2, ARX, MBD1, RERE, ARSG, OTX1, PEX7, LMX1A, TP73, CLCN3, BASP1, GAL, ABI2, SP4, EMX2, PEG3, CLSTN3,
KIF1B, HESX1, TNR, DFFA, PAFAH1B1, SEMA3F, FOXC1, APOE, ATAT1, FYN, DMRTA2, CADM1, CDK5RAP2, KIF14, AGTPBP1, MAN2B1, BCAN, EPM2A, POU3F2, PTPN6, SUZ12, LHX2, SMARCAL1, KCNA1, BAD,
CSF1, KCNJ6, NKX2-1, AK8, ARL6, FUS, CPEB3, UBB, ARPC3, FGF8, DGCR8, LHX5, MAPT, SHISA2, CR1L, NCAM1, APC2, SEMA6B, LGI1, NRP2, NOS3, LRRK2, ZIC5, TUB, GRIA2,
CRMP1, DISC1, PPT1, SS18L1, BCL2L11, CDK5, BDNF, LYST, CPLX2, POMGNT1, NEUROD1, DGKB, NEUROG2, KIF2A, SOCS7, TRIO, SEMA6A, COMMD3-BMI1

Gene list: abnormal limbic system morphology
any structural anomaly of any of a collection of structures in the brain involved in emotion, motivation and emotional aspects of memory; these structures act together to control the endocrine system and the autonomic nervous system (Mammalian Phenotype Ontology, MP_0004166)
Link: http://www.informatics.jax.org/searches/Phat.cgi?id=MP:0004166
